# ZNF774 (zinc finger protein 774)

Organism: Homo sapiens
Source: ChEA3, ARCHS4 co-expression library
Content: the 300 genes whose expression follows the factor's most closely across public RNA-seq samples

Co-expressed genes (300):
CA5A, ZNF793, FAM221A, ZBTB8B, CCDC122, ZNF556, TCF23, MCF2L2, KIR3DX1, GTF2IRD2, ZNF713, AP4S1, HCAR1, WTIP, NPFFR1, TSLIG3C, TLCD2, PKD1L2, C5AR2, SLC35E3, OLA1P3, MPV17L, ZNF891, PCDHA4, TRIM73,
ACOT11, OR7D2, HTN1, ZNF506, SPATA6L, MORN3, TMEM212, RILPL1, RPS6KA5, ZBTB8A, CFAP69, ACBD7, TMEM266, NMNAT1, BCAS4, PPP5D1P, FAM228B, ADGRD2, HNRNPA1P54, LRRC57, ZNF382, SHISA9, WDPCP, GEMIN6, ATP1A4,
EFCAB12, TRIM72, CATSPERG, ZNF554, HERC2P8, ADAMTSL3, HERC2P5, ZNF665, TMEM192, CNKSR3, KIF6, ZNF26, TSPAN10, IZUMO2, TCEANC2, OPA3, ASPA, ZNF674, GALR1, MRPS17P1, CYSLTR1, INO80C, ZNF383, SLC9A4, PCDHB1,
ZNF431, NUGGC, AACS, ASB3, FOXL2NB, MOGAT3, CCDC125, PDE4C, ABCA9, PSPN, ZNF716, ZNF8, ORC4, MYLK3, METTL21A, HELB, LRRC74B, PGBD4, P2RX5-TAX1BP3, TMEM105, TMEM213, NOS1, ZNF70, FRK, TOGARAM2,
TTC7B, ZNF445, ZNF850, PLA2G4C, GTF2IP7, HYKK, XKR9, INTU, ZNF785, FAM227A, SPIRE2, HINFP, LHFPL5, TCAF2, CCDC30, SLC14A2, TPH2, F2RL3, CLN5, DAPK2, GABPB2, KCNV1, PRR19, CFAP92, CNR2,
CLN3, SCLY, AGO3, ZNF829, REXO1L1P, CYB5R5, ZNF320, SH2D3A, WFDC1, SLC36A2, SLC25A16, AKR1B15, GSTO2, PDZD7, RNFT2, MAS1, U2AF2, C2CD3, FBXO48, XPNPEP3, KCTD19, TFAP4, MTO1, OPRD1, RHBG,
USHBP1, SLC26A8, MGAT4C, NXNL2, OLA1P2, ZNF37BP, PTGES3L, PDE11A, DMAC2L, GPR137C, ODF2L, RPAP2, CA5B, OPHN1, POLN, RDH13, STPG1, PCBD2, PCDHGA8, GADL1, AMD1P4, PCDHGA6, PXMP4, CYP27C1, PLEKHD1,
PDCD6IPP2, FSIP2, KIAA2012, SLC52A1, POU5F2, CCNB3P1, CCDC169, MANSC1, ADAM32, CCL16, STMND1, TMC2, GK5, ZNF99, FAM153CP, LINC02210, MIPOL1, SLFN12L, DAND5, SLC27A5, ISY1-RAB43, SLC24A4, ZNF670-ZNF695, TMEM182, SLC25A45,
AP1M1, MTFMT, ABCC9, FER1L5, CFAP221, SFXN2, EFCAB6, ZNF519, EYS, CFAP74, ZNF471, ZBTB25, PAAF1, GRAMD4P3, ASTN2, ATXN7L3, GANAB, SULT1B1, LRRC36, KCNJ5, EPPIN, CATIP, ZNF562, RBM22P2, GLB1L3,
TMEM68, TERB1, PTGR2, KCNE4, ZNF843, KIAA1328, FBXO15, GNRHR2, WHAMMP3, RAD51D, ZNF490, ZKSCAN3, PCDHA9, CRYBB2P1, ZNF726, KCNG4, CATSPER2, ZNF557, ELOCP33, SPINK9, TIGD1, DLEU1, ANKLE1, NCMAP, ATP10B,
ZNF396, ZSCAN30, FGF13, RASGRP3, APH1A, CEACAM22P, KCNB1, ABHD1, ASB18, TAF8, TCTN1, IDO2, ZDHHC24, KLHL33, KPNA5, RGPD5, ACTG1P9, ANKS4B, DISP2, TRMT9B, PPIAL4G, LRRD1, PROSER3, SCAND2P, ATP9B,
ZNF500, CSPG4P12, IGFL4, ZNF385C, SPRYD4, GLIPR1L2, CRPPA, SPACA6, DMC1, SACK1F, ACKR2, OR7E94P, ZNF969P, TMEM78, TMEM116, NEK5, USP8, ZDHHC15, MEIOC, SLC1A6, DNAL1, ALG14, RPS6P20, ZNF19, ZBTB3
